Organism: Bos taurus
Source: Gene Ontology annotations
Aspect: biological process
Evidence codes: IBA biological aspect of ancestor; IEA electronic annotation

Genes annotated directly (3):
- ZGRF1 (zinc finger GRF-type containing 1): involved in, IEA
- HROB (homologous recombination factor with OB-fold): involved in, IEA
- RHNO1 (RAD9-HUS1-RAD1 interacting nuclear orphan 1): involved in, IBA

Further genes annotated to more specific terms (73):
- NUCKS1 (nuclear casein kinase and cyclin dependent kinase substrate 1)
- BRCA1
- RAD21 (RAD21 cohesin complex component)
- AUNIP (aurora kinase A and ninein interacting protein)
- RNF138 (ring finger protein 138)
- A0A3Q1MFW6
- FBH1 (F-box DNA helicase 1)
- INTS3 (integrator complex subunit 3)
- NABP2 (nucleic acid binding protein 2)
- HELLS (helicase, lymphoid specific)
- REV3L (REV3 like, DNA directed polymerase zeta catalytic subunit)
- KAT5 (lysine acetyltransferase 5)
- EXD2 (exonuclease 3'-5' domain containing 2)
- ZFYVE26 (zinc finger FYVE-type containing 26)
- BLM (BLM RecQ like helicase)
- MCM9
- NSMCE1 (NSE1 homolog, SMC5-SMC6 complex component)
- GINS4 (GINS complex subunit 4)
- MCM8
- SLX4 (SLX4 structure-specific endonuclease subunit)
- CDC45 (cell division cycle 45)
- SFR1
- NABP1 (nucleic acid binding protein 1)
- RNF169 (ring finger protein 169)
- INIP (INTS3 and NABP interacting protein)
- MBTD1 (mbt domain containing 1)
- MCM5 (minichromosome maintenance complex component 5)
- MUS81 (MUS81 structure-specific endonuclease subunit)
- RAD51 (RAD51 recombinase)
- TOP3A (DNA topoisomerase III alpha)
- RBBP8 (RB binding protein 8, endonuclease)
- A0A3Q1MGF7
- RAD51C (RAD51 paralog C)
- SWI5
- MCM3 (minichromosome maintenance complex component 3)
- BRCA2
- MMS22L
- AP5S1 (adaptor related protein complex 5 subunit sigma 1)
- NIPBL (NIPBL cohesin loading factor)
- RAD51D (RAD51 paralog D)
- AP5Z1 (adaptor related protein complex 5 subunit zeta 1)
- GEN1 (GEN1 Holliday junction 5' flap endonuclease)
- ANKLE1 (ankyrin repeat and LEM domain containing 1)
- RECQL5 (RecQ like helicase 5)
- NBN (nibrin)
- ZMYND8 (zinc finger MYND-type containing 8)
- RFWD3 (ring finger and WD repeat domain 3)
- ATM (ATM serine/threonine kinase)
- POLN (DNA polymerase nu)
- MCM7 (minichromosome maintenance complex component 7)
- SAMHD1 (SAM and HD domain containing deoxynucleoside triphosphate triphosphohydrolase 1)
- XRCC3
- NSMCE2 (NSE2 (MMS21) homolog, SMC5-SMC6 complex SUMO ligase)
- SWSAP1 (SWIM-type zinc finger 7 associated protein 1)
- RAD51B (RAD51 paralog B)
- SEM1 (SEM1 26S proteasome subunit)
- PALB2 (partner and localizer of BRCA2)
- DMC1 (DNA meiotic recombinase 1)
- MCM6 (minichromosome maintenance complex component 6)
- ERCC4
- CHD4 (chromodomain helicase DNA binding protein 4)
- WDR48 (WD repeat domain 48)
- TONSL
- YY1 (YY1 transcription factor)
- ASTE1 (asteroid homolog 1)
- RAD51AP1 (RAD51 associated protein 1)
- XRCC2
- HELQ (helicase, POLQ like)
- SLX1A (structure-specific endonuclease subunit SLX1A)
- RMI1 (RecQ mediated genome instability 1)
- RAD54L (RAD54 like)
- RAD50
- PPP4C (protein phosphatase 4 catalytic subunit)

GO term: recombinational repair
A DNA repair process that involves the exchange, reciprocal or nonreciprocal, of genetic material between the broken DNA molecule and a homologous DNA region.
Identifier: GO:0000725
Parent terms: is a DNA repair; is a DNA recombination
Child terms with annotated genes: double-strand break repair via homologous recombination (73); recombinational interstrand cross-link repair (2)
